Organism: Homo sapiens
Source: CellMarker 2.0
Tissue: Esophagus
Condition: Esophageal Adenocarcinoma

Marker genes (1):
- DCLK1 (doublecortin like kinase 1): experiment (PMID 21916995)

Cell type: Intestinal stem cell, Esophagus, Esophageal Adenocarcinoma
Cell Ontology: CL:0000034
Papers: Identification of the putative intestinal stem cell marker doublecortin and CaM kinase-like-1 in Barrett's esophagus and esophageal adenocarcinoma. Journal of gastroenterology and hepatology 2011 (PMID 21916995)
